Uvulitis
Homo sapiens, Harmonizome dataset DISEASES Text-mining Gene-Disease Association Evidence Scores 2025

Set type: disease
Association: gene-disease associations from automated text-mining of biomedical literature
Measurement: association by text-mining

Genes (7):
SERPING1, KCNJ18, FGD3, AVIL, FGD1, MGLL, C1QBP
